# SOX15 (SRY-box transcription factor 15)

Organism: Homo sapiens
Source: TransmiR v3, ChIP-seq

Level 1: binding at a predicted promoter (10):
- hsa-mir-10396a
- hsa-mir-10396b
- hsa-mir-10401
- hsa-mir-12136
- hsa-mir-3648-1
- hsa-mir-3648-2
- hsa-mir-6724-1
- hsa-mir-6724-2
- hsa-mir-6724-3
- hsa-mir-6724-4
